# CYC8 (transcription regulator CYC8)

Organism: Saccharomyces cerevisiae
Source: TFLink, small-scale evidence

Targets (16):
- BAP2 (branched-chain amino acid permease BAP2): reverse transcription pcr [Yeastract]; PMID 26546823, 24170807
- BAP3 (amino acid transporter BAP3): reverse transcription pcr [Yeastract]; PMID 26546823, 24170807
- DAN1 (Dan1p): northern blot [Yeastract]; PMID 11238402, 24170807
- DIP5 (dicarboxylic amino acid permease): reverse transcription pcr [Yeastract]; PMID 26546823, 24170807
- FBP1 (fructose 1,6-bisphosphate 1-phosphatase): tag visualisation by enzyme assay [Yeastract]; PMID 24170807, 11563983
- GNP1 (glutamine permease GNP1): reverse transcription pcr [Yeastract]; PMID 26546823, 24170807
- GRE2 (methylglyoxal reductase (NADPH-dependent) GRE2): northern blot [Yeastract]; PMID 11401713, 24170807
- LYP1 (lysine permease): reverse transcription pcr [Yeastract]; PMID 26546823, 24170807
- MUP1 (Mup1p): reverse transcription pcr [Yeastract]; PMID 26546823, 24170807
- PAU23 (seripauperin PAU23): northern blot [Yeastract]; PMID 11238402, 24170807
- PAU24 (seripauperin PAU24): northern blot [Yeastract]; PMID 11238402, 24170807
- TAT1 (amino acid transporter TAT1): reverse transcription pcr [Yeastract]; PMID 26546823, 24170807
- TAT2 (aromatic amino acid transmembrane transporter TAT2): reverse transcription pcr [Yeastract]; PMID 26546823, 24170807
- TIR1 (GPI-anchored mannoprotein): northern blot [Yeastract]; PMID 11238402, 24170807
- TIR2 (putative GPI-anchored mannoprotein): northern blot [Yeastract]; PMID 11238402, 24170807
- TIR4 (Tir4p): northern blot [Yeastract]; PMID 11238402, 24170807
